# PMC2736391__F2

Organism: Homo sapiens
Source: Harmonizome dataset PFOCR Pathway Figure Associations 2024
Set type: pathway
Association: protein-pathway associations extracted from figures in published literature
Measurement: association by literature curation

Simplified model of the leptin signaling pathway (Pathway Figure Optical Character Recognition, )

Genes (8):
AGRP, BDNF, MC3R, MC4R, NPY, PC, POMC, TRH

Study: PMC2736391
Link: https://pfocr.wikipathways.org/figures/PMC2736391__F2.html
